Organism: Homo sapiens
Source: Enrichr library CellMarker Augmented 2021
Set type: marker genes of a cell type
Resource: http://biocc.hrbmu.edu.cn/CellMarker/

Genes (103):
- TRBV6-5 (T cell receptor beta variable 6-5)
- IRF1 (interferon regulatory factor 1)
- PTPN22 (protein tyrosine phosphatase non-receptor type 22)
- TRBV7-9 (T cell receptor beta variable 7-9)
- CD2 (CD2 molecule)
- TRAV8-4 (T cell receptor alpha variable 8-4)
- SLAMF7 (SLAM family member 7)
- LTA (lymphotoxin alpha)
- TRAT1 (T cell receptor associated transmembrane adaptor 1)
- TRBV6-2 (T cell receptor beta variable 6-2)
- CCR4 (C-C motif chemokine receptor 4)
- CD3E (CD3 epsilon subunit of T-cell receptor complex)
- TRAV8-2 (T cell receptor alpha variable 8-2)
- CD40LG (CD40 ligand)
- TRBC1 (T cell receptor beta constant 1)
- TRAV12-2 (T cell receptor alpha variable 12-2)
- TRBV4-1 (T cell receptor beta variable 4-1)
- CXCR3 (C-X-C motif chemokine receptor 3)
- PRDM1 (PR/SET domain 1)
- TRAV23DV6 (T cell receptor alpha variable 23/delta variable 6)
- TRAV38-2DV8 (T cell receptor alpha variable 38-2/delta variable 8)
- PSMB9 (proteasome 20S subunit beta 9)
- CCL4 (C-C motif chemokine ligand 4)
- PTPRC (protein tyrosine phosphatase receptor type C)
- GPR171 (G protein-coupled receptor 171)
- GBP2 (guanylate binding protein 2)
- TRAV27 (T cell receptor alpha variable 27)
- APOBEC3G (apolipoprotein B mRNA editing enzyme catalytic subunit 3G)
- CD69 (CD69 molecule)
- CCR7 (C-C motif chemokine receptor 7)
- TRBV7-2 (T cell receptor beta variable 7-2)
- PYHIN1 (pyrin and HIN domain family member 1)
- IL2RA (interleukin 2 receptor subunit alpha)
- TRBV19 (T cell receptor beta variable 19)
- TRAV21 (T cell receptor alpha variable 21)
- IL2RG (interleukin 2 receptor subunit gamma)
- TRAV20 (T cell receptor alpha variable 20)
- SLAMF6 (SLAM family member 6)
- TAP1 (transporter 1, ATP binding cassette subfamily B member)
- IL2 (interleukin 2)
- ITK (IL2 inducible T cell kinase)
- NLRC5 (NLR family CARD domain containing 5)
- SP140 (SP140 nuclear body protein)
- CD96 (CD96 molecule)
- B2M (beta-2-microglobulin)
- CD48 (CD48 molecule)
- TAGAP (T cell activation RhoGTPase activating protein)
- CD5 (CD5 molecule)
- GPR65 (G protein-coupled receptor 65)
- TRAV13-2 (T cell receptor alpha variable 13-2)
- TRAV14DV4 (T cell receptor alpha variable 14/delta variable 4)
- BIRC3 (baculoviral IAP repeat containing 3)
- TRBV9 (T cell receptor beta variable 9)
- BCL2A1 (BCL2 related protein A1)
- TRAV17 (T cell receptor alpha variable 17)
- FCMR (Fc mu receptor)
- CD44 (CD44 molecule (IN blood group))
- TRBV29-1 (T cell receptor beta variable 29-1)
- TRAV29DV5 (T cell receptor alpha variable 29/delta variable 5)
- EVI2B (ecotropic viral integration site 2B)
- TRBV5-1 (T cell receptor beta variable 5-1)
- TRAV26-1 (T cell receptor alpha variable 26-1)
- TRBV18 (T cell receptor beta variable 18)
- P2RY10 (P2Y receptor family member 10)
- IFNG (interferon gamma)
- TNF (tumor necrosis factor)
- TRAV8-6 (T cell receptor alpha variable 8-6)
- CD3D (CD3 delta subunit of T-cell receptor complex)
- FASLG (Fas ligand)
- CASP1 (caspase 1)
- GPR132 (G protein-coupled receptor 132)
- TRAV36DV7 (T cell receptor alpha variable 36/delta variable 7)
- TNFRSF4 (TNF receptor superfamily member 4)
- ICOS (inducible T cell costimulator)
- TRAV12-1 (T cell receptor alpha variable 12-1)
- TRBV4-2 (T cell receptor beta variable 4-2)
- TRBV7-8 (T cell receptor beta variable 7-8)
- GPR183 (G protein-coupled receptor 183)
- TNFSF8 (TNF superfamily member 8)
- TRAC (T cell receptor alpha constant)
- TRAV16 (T cell receptor alpha variable 16)
- GZMB (granzyme B)
- TRBV6-1 (T cell receptor beta variable 6-1)
- CCR5 (C-C motif chemokine receptor 5)
- TBX21 (T-box transcription factor 21)
- GBP5 (guanylate binding protein 5)
- TRAV25 (T cell receptor alpha variable 25)
- TRAV12-3 (T cell receptor alpha variable 12-3)
- TRAV13-1 (T cell receptor alpha variable 13-1)
- IL7R (interleukin 7 receptor)
- TRBV3-1 (T cell receptor beta variable 3-1)
- CD6 (CD6 molecule)
- TRAV2 (T cell receptor alpha variable 2)
- TRBV2 (T cell receptor beta variable 2)
- CCL5 (C-C motif chemokine ligand 5)
- SLAMF1 (signaling lymphocytic activation molecule family member 1)
- TRAV9-2 (T cell receptor alpha variable 9-2)
- HLA-E (major histocompatibility complex, class I, E)
- CD28 (CD28 molecule)
- CYTIP (cytohesin 1 interacting protein)
- SIRPG (signal regulatory protein gamma)
- CTLA4 (cytotoxic T-lymphocyte associated protein 4)
- TRAV4 (T cell receptor alpha variable 4)

Set: T cell:Skin
